Organism: Mus musculus
Source: Alliance of Genome Resources disease annotations
Evidence codes: IEA electronic annotation

Associated genes (1):
- Hfm1 (helicase for meiosis 1): implicated via orthology, IEA based on HFM1 (Hsa)

Disease: primary ovarian insufficiency 9
A primary ovarian insufficiency that has material basis in compound heterozygous mutation in the HFM1 gene on chromosome 1p22.
Identifier: DOID:0080866
Synonyms: HFM1-RELATED CONDITION; POF9; premature ovarian failure 9
Parent terms: is a autosomal recessive disease; is a primary ovarian insufficiency
